molecular function inhibitor activity
Danio rerio, Gene Ontology annotations

A molecular function regulator that inhibits or decreases the activity of its target via non-covalent binding that does not result in covalent modification to the target.

Identifier: GO:0140678
Parent terms: is a molecular function regulator activity
Child terms with annotated genes: enzyme inhibitor activity (189); signaling receptor inhibitor activity (4); ATPase inhibitor activity (6); transcription regulator inhibitor activity (6); receptor ligand inhibitor activity (5); transporter inhibitor activity (7)
Aspect: molecular function
Evidence codes: IBA biological aspect of ancestor; IEA electronic annotation

Genes annotated directly (1):
- wwp2 (WW domain containing E3 ubiquitin protein ligase 2): enables, IEA

Genes annotated directly: enables, IBA (34):
nlrc11 nlrc3 nlrc3l1 nlrc6 nlrc8 nlrp16 nlrx1 si:ch211-108d22.2 si:ch211-15j1.1 si:ch211-15j1.5 si:ch211-191a16.2 si:ch211-191a16.5 si:ch211-194e1.7 si:ch211-194e1.9 si:ch211-196h16.5 si:ch211-201o1.1 si:ch211-207e19.2 si:ch211-233m11.1 si:ch211-237a4.2 si:ch73-168d20.1 si:ch73-24k9.2 si:dkey-118k5.3 si:dkey-121n8.5 si:dkey-121n8.7 si:dkey-13n15.11
si:dkey-156k2.1 si:dkey-165e24.1 si:dkey-222h21.10 si:dkey-222h21.11 si:dkey-222h21.3 si:dkey-23k10.2 si:dkey-7i4.1 si:zfos-364h11.1 slc4a1ap

Further genes annotated to more specific terms (216):
a2m1, a2m2a, a2m2b, a2m2c, a2m2d, a2m2f, a2m2h, a2m3a, a2m3b, a2m3f, a2m3h, adgrv1, agrn, ahsga, ahsgb, angptl3, angptl4, anos1a, anos1b, anp32e, anxa1a, aplp2, apoc1, atp5if1a, atp5if1b,
brat1, c3a.1, c3a.3, c3a.5, c3a.6, c3b.1, c3b.2, c4, c4b, c5, camk2n1a, camk2n1b, cd109, cdkn1a, cdkn1ba, cdkn1cb, cdkn2, col28a2a, col28a2b, col6a3, col6a4a, col7a1, cpamd8, crim1, cst14a.1,
cst14b.1, cst14b.2, cst3, cst7, deptor, dkk1a, ensaa, ensab, fbxo43, fbxo5, fetub, fnip1, fnip2, fstl1a, fstl1b, fstl4, gchfr, glmnb, hamp, hexim1, hsp90ab1, htra3b, htra4, inka1a, inka1b,
inka2, itih2, itih3a.1, itih3a.2, itih5, itih6, kazald2, kazald3, kng1, lrp11, lrpap1, lxn, lypd6, muc5.1, muc5d, nedd4l, nfkbil1, nog1, nog2, nog3, nrros, ntd5, oaz1a, oaz1b, oaz2a,
pabir2, pak1ip1, paplna, pcsk1nl, phactr1, phactr2, phactr3b, pias2, pias4a, pias4b, pkia, pkib, pkig, pln1, pln2, podxl2, ppp1r11, ppp1r12a, ppp1r14ba, ppp1r14bb, ppp1r16a, ppp1r17, ppp1r1b, ppp1r1c, ppp1r26,
ppp1r8a, prex2, prkar1aa, prkar2aa, prkar2b, prkrip1, psmf1, pttg1, reck, serpina10b, serpina1l, serpina7, serpinb1, serpinb1l1, serpinb1l2, serpinb1l4, serpind1, serpine1, serpine2, serpine3, serpinf2a, serping1, serpinh1b, serpinh2, sh3bp5a,
si:ch211-186e20.7, si:ch211-195b11.3, si:ch211-212c13.8, si:ch211-262h13.5, si:dkey-117n7.5, si:dkey-23k10.3, si:dkeyp-73b11.8, si:dkeyp-97e7.9, slc30a1a, slc30a1b, slco1d1, slco1e1, slco1f1, slco1f2, slco1f3, slco1f4, slco2b1, slco3a1a, slco3a1b, slco5a1a, smad6a, smcr8b, smoc1, smoc2, sparcl2,
spink2.1, spink2.10, spink2.11, spink2.2, spink2.3, spink2.4, spink2.5, spink2.7, spink2.8, spink2.9, spink4, spint1a, spint2, spock1, spock2, spock3, spry4, stom, tfpia, tfpil, timp2b, timp4.1, timp4.2, timp4.3, tmbim6,
tmeff1a, tmeff2a, tmeff2b, tsc22d3, umodl1, uvssa, wfdc1, wfdc2, wfikkn1, wnk3, wnk4a, zgc:163030, zgc:174259, zgc:174260, zgc:194981, zmp:0000001167
